Relations of Homo sapiens CLRN2 in curated interaction databases, through Pathway Commons

CLRN2 interacts with ADCK2 (BioGRID) [PMID 33961781]; ADCY3 (BioGRID) [PMID 33961781]; ADGRG6 (BioGRID) [PMID 33961781]; ARL6IP6 (IntAct/BioGRID) [PMID 32296183]; ATP11C (BioGRID) [PMID 33961781]; ATP12A (BioGRID) [PMID 33961781]; ATP2A3 (BioGRID) [PMID 33961781]; BSCL2 (BioGRID) [PMID 33961781]; C3orf33 (BioGRID) [PMID 33961781]; CA12 (BioGRID) [PMID 33961781]; CHRNA3 (BioGRID) [PMID 33961781]; CLDN5 (IntAct/BioGRID) [PMID 32296183]; CLEC2D (IntAct/BioGRID) [PMID 32296183]; CYP51A1 (BioGRID) [PMID 33961781]; DAGLB (BioGRID) [PMID 33961781]; DHRS7 (BioGRID) [PMID 33961781]; DIPK1A (BioGRID) [PMID 33961781]; ELMOD2 (BioGRID) [PMID 33961781]; ENTREP3 (BioGRID) [PMID 33961781]; EPHX1 (BioGRID) [PMID 33961781]; FAM234B (BioGRID) [PMID 33961781]; FITM2 (BioGRID) [PMID 33961781]; FNDC9 (IntAct/BioGRID) [PMID 32296183]; GJA1 (BioGRID) [PMID 33961781]; GLRB (BioGRID) [PMID 33961781].
CLRN2 interacts with GP1BB (BioGRID) [PMID 33961781]; GPRC5C (BioGRID) [PMID 33961781]; GRAMD1A (BioGRID) [PMID 33961781]; GRAMD1B (BioGRID) [PMID 33961781]; GRAMD1C (BioGRID) [PMID 33961781]; KLRC1 (IntAct/BioGRID) [PMID 32296183]; KLRG2 (BioGRID) [PMID 33961781]; LRFN1 (BioGRID) [PMID 33961781]; LRFN3 (BioGRID) [PMID 33961781]; LRIG1 (BioGRID) [PMID 33961781]; LRRC25 (IntAct/BioGRID) [PMID 32296183]; MBOAT7 (BioGRID) [PMID 33961781]; MOSPD2 (BioGRID) [PMID 33961781]; NEMP1 (IntAct/BioGRID) [PMID 32296183]; NPLOC4 (BioGRID) [PMID 33961781]; PCNX3 (BioGRID) [PMID 33961781]; PNPLA6 (BioGRID) [PMID 33961781]; PODXL2 (BioGRID) [PMID 33961781]; POMT2 (BioGRID) [PMID 33961781]; RETSAT (BioGRID) [PMID 33961781]; RGPD2 (BioGRID) [PMID 33961781]; RNF130 (BioGRID) [PMID 33961781]; SGCB (BioGRID) [PMID 33961781]; SIDT2 (BioGRID) [PMID 33961781]; SIT1 (IntAct/BioGRID) [PMID 32296183].
CLRN2 interacts with SLC12A4 (BioGRID) [PMID 33961781]; SLC12A6 (BioGRID) [PMID 33961781]; SLC12A7 (BioGRID) [PMID 33961781]; SLC12A9 (BioGRID) [PMID 33961781]; SLC27A3 (BioGRID) [PMID 33961781]; SLC29A1 (BioGRID) [PMID 33961781]; SLC30A1 (BioGRID) [PMID 33961781]; SSMEM1 (IntAct/BioGRID) [PMID 32296183]; STOM (IntAct/BioGRID) [PMID 32296183]; STS (BioGRID) [PMID 33961781]; SUSD5 (BioGRID) [PMID 33961781]; TEX29 (IntAct/BioGRID) [PMID 32296183]; TM9SF4 (BioGRID) [PMID 33961781]; TMEM179B (BioGRID) [PMID 33961781]; TMEM219 (BioGRID) [PMID 33961781]; TMEM62 (BioGRID) [PMID 33961781]; TRHDE (BioGRID) [PMID 33961781]; TSPAN15 (BioGRID) [PMID 33961781]; UBAC2 (BioGRID) [PMID 33961781]; UBB (BioGRID) [PMID 33961781]; UFD1 (BioGRID) [PMID 33961781]; UFSP2 (BioGRID) [PMID 33961781]; VSIR (IntAct/BioGRID) [PMID 32296183]; YIF1A (BioGRID) [PMID 33961781]; ZDHHC9 (BioGRID) [PMID 33961781].